Abnormal Gustatory System Physiology MP:0001985
Mus musculus, Enrichr library MGI Mammalian Phenotype Level 4 2024

Set type: genes associated with a phenotype
Resource: http://www.informatics.jax.org/

Genes (9):
Entpd2, Ffar1, Plcb2, Trpm5, Ffar4, Calhm1, Itpr3, Pkd2l1, Calhm3
